amino acid:sodium symporter activity (GO:0005283)
Mus musculus, miEAA, GO Annotations indirect mature

microRNAs (29):
- mmu-miR-466i-5p
- mmu-miR-466l-5p
- mmu-miR-297b-5p
- mmu-miR-466d-5p
- mmu-miR-675-3p
- mmu-miR-297c-5p
- mmu-miR-30e-5p
- mmu-miR-511-3p
- mmu-miR-466a-5p
- mmu-miR-26a-5p
- mmu-miR-466e-5p
- mmu-miR-136-5p
- mmu-miR-15a-5p
- mmu-miR-466p-5p
- mmu-miR-9-5p
- mmu-miR-1187
- mmu-miR-7b-5p
- mmu-miR-1949
- mmu-miR-466k
- mmu-miR-758-3p
- mmu-miR-362-5p
- mmu-miR-34b-5p
- mmu-miR-425-5p
- mmu-miR-181a-5p
- mmu-miR-1198-5p
- mmu-miR-324-3p
- mmu-miR-541-5p
- mmu-miR-149-5p
- mmu-miR-297a-5p
